Set: kcne3
Organism: Homo sapiens
Source: Harmonizome dataset GeneRIF Biological Term Annotations
Set type: biological term
Association: gene-biological term associations from literature-supported statements describing functions of genes
Measurement: association by literature curation
potassium channel, voltage gated subfamily E regulatory beta subunit 3. Voltage-gated potassium (Kv) channels represent the most complex class of voltage-gated ion channels from both functional and structural standpoints. Their diverse functions include regulating neurotransmitter release, heart rate, insulin secretion, neuronal excitability, epithelial electrolyte transport, smooth muscle contraction, and cell volume. This gene encodes a member of the potassium channel, voltage-gated, isk-related subfamily. This member is a type I membrane protein, and a beta subunit that assembles with a potassium channel alpha-subunit to modulate the gating kinetics and enhance stability of the multimeric complex. This gene is prominently expressed in the kidney. A missense mutation in this gene is associated with hypokalemic periodic paralysis. [provided by RefSeq, Jul 2008] (NCBI Entrez Gene Database, 10008)

Genes (5):
KCND3, KCNE3, KCNE1, KCNQ5, KCNQ1
